Organism: Homo sapiens
Source: RegNetwork

Targets (2):
- SMAD2 (SMAD family member 2)
- SMAD9 (SMAD family member 9)

Regulator: ABTB1 (ankyrin repeat and BTB domain containing 1)
